Gene list: PMC9528698-NIHMS1835045-supplement-Supp Table 56.xlsx-TTN control-Gene TTN
Species: Homo sapiens
Database: Enrichr library Rummagene kinases
Study: PMC9528698
Set type: gene sets mined from supplementary tables of open-access papers
Resource: https://rummagene.com/

Genes (67):
ACSF2, ACTA1, ACTC1, AJAP1, ALK, ANLN, CCN2, CERS6, CHST3, CHST9, CTDSPL, DGKG, DOCK9, ELN, EZR, FAM135B, GABRB1, GALR1, GRIA1, HBB, HBD, HS3ST2, HS3ST4, HS6ST3, KCNMA1,
KCNQ5, KCTD1, KIAA1217, KIF13B, LAMA3, LRRC1, MAML3, MAP2, MB, MERTK, MGAM, MYL2, MYO1E, NCAM1, NFATC2, NPNT, NPPA, NPPB, OSBPL6, PDK4, PDZD2, PHYHD1, PTPRJ, RPGR, SH3RF3,
SIPA1L1, SLC2A9, SLC41A2, SLC5A7, SORT1, STK32B, TCP11L2, TFDP2, TMEM50B, TNNI3, TPM1, UCK1, XPR1, XYLT1, ZBTB16, ZDHHC11, ZDHHC11B
